# Embryonic Lethality During Organogenesis MP:0006207

Organism: Mus musculus
Source: Enrichr library MGI Mammalian Phenotype Level 4 2024
Set type: genes associated with a phenotype
Resource: http://www.informatics.jax.org/

Genes (17):
Acaca Brap Capns1 Dbh Espl1 Jag1 L3mbtl2 Lrpprc Mapk14 Memo1 Notch1 Pkd1 Raf1 Sall4 Smad2 TMEM14B Wnt3
